coated vesicle (GO:0030135)
Danio rerio, FishEnrichr library GO Cellular Component 2018

Set type: genes annotated to a Gene Ontology cellular component

Genes (37):
- arcn1a (archain 1a)
- arcn1b (archain 1b)
- clvs2 (clavesin 2)
- ddhd2 (DDHD domain containing 2)
- dennd1a (DENN domain containing 1A)
- ergic2 (ERGIC and golgi 2)
- ergic3 (ERGIC and golgi 3)
- fcho1 (FCH and mu domain containing endocytic adaptor 1)
- fcho2 (FCH and mu domain containing endocytic adaptor 2)
- hip1 (huntingtin interacting protein 1)
- hip1rb (huntingtin interacting protein 1 related b)
- ier3ip1 (immediate early response 3 interacting protein 1)
- igf2r (insulin like growth factor 2 receptor)
- klhl12 (kelch like family member 12)
- lman1 (lectin, mannose binding 1)
- lman2 (lectin, mannose binding 2)
- lman2lb (lectin, mannose binding 2 like b)
- ocrl (OCRL inositol polyphosphate-5-phosphatase)
- pitpnm3 (PITPNM family member 3)
- sec23ip (SEC23 interacting protein)
- sgip1a (SH3GL interacting endocytic adaptor 1a)
- sgip1b (SH3GL interacting endocytic adaptor 1b)
- si:ch211-225b10
- si:ch211-255i20
- tex261 (testis expressed 261)
- tmed10 (transmembrane p24 trafficking protein 10)
- tmed1a (transmembrane p24 trafficking protein 1a)
- tmed1b (transmembrane p24 trafficking protein 1b)
- tmed2 (transmembrane p24 trafficking protein 2)
- tmed3 (transmembrane p24 trafficking protein 3)
- tmed4 (transmembrane p24 trafficking protein 4)
- tmed5 (transmembrane p24 trafficking protein 5)
- tmed6 (transmembrane p24 trafficking protein 6)
- tmed7 (transmembrane p24 trafficking protein 7)
- tmed9 (transmembrane p24 trafficking protein 9)
- yif1a (Yip1 interacting factor homolog A (S. cerevisiae))
- yif1b (Yip1 interacting factor homolog B (S. cerevisiae))
